Gm10778
Mus musculus, miEAA, miRTarBase mature

microRNAs (9):
- mmu-miR-3473d
- mmu-miR-5098
- mmu-miR-3066-5p
- mmu-miR-3092-3p
- mmu-miR-674-5p
- mmu-miR-3072-3p
- mmu-miR-183-5p
- mmu-miR-453
- mmu-miR-434-3p
